Disease: asthma, nasal polyps, and aspirin intolerance
Species: Drosophila melanogaster
Database: Alliance of Genome Resources disease annotations
Description: A respiratory system disease characterized by asthma, aspirin-induced bronchoconstriction, and nasal polyps.
Identifier: DOID:0111579
Synonyms: ASA Triad
Parent terms: is a aspirin-induced respiratory disease; is a Nasal Polyps
Evidence codes: IEA electronic annotation

Associated genes (2):
- CG7497 (uncharacterized protein): implicated via orthology, IEA based on PTGER2 (Hsa)
- Nos (Nitric oxide synthase): marker via orthology, IEA based on NOS2 (Hsa)
